# SLC2A3

Organism: Homo sapiens
Source: Harmonizome dataset Pathway Commons Protein-Protein Interactions
Set type: interacting protein
Association: protein-protein associations from low-throughput or high-throughput protein-protein interaction data
Measurement: association by data aggregation

solute carrier family 2 (facilitated glucose transporter), member 3.  (NCBI Entrez Gene Database, 6515)

Genes (110):
- SLC1A5 (solute carrier family 1 member 5)
- FLNB (filamin B)
- EHD1 (EH domain containing 1)
- EIF3M (eukaryotic translation initiation factor 3 subunit M)
- UBC (ubiquitin C)
- CSTA (cystatin A)
- BPNT1 (3'(2'), 5'-bisphosphate nucleotidase 1)
- MIF (macrophage migration inhibitory factor)
- ITGB1 (integrin subunit beta 1)
- CAND1 (cullin associated and neddylation dissociated 1)
- RAB6A (RAB6A, member RAS oncogene family)
- IGF2BP2 (insulin like growth factor 2 mRNA binding protein 2)
- ANXA1 (annexin A1)
- MCAM (melanoma cell adhesion molecule)
- TOMM34 (translocase of outer mitochondrial membrane 34)
- RAB12 (RAB12, member RAS oncogene family)
- NPM1 (nucleophosmin 1)
- EPCAM (epithelial cell adhesion molecule)
- RAB5C (RAB5C, member RAS oncogene family)
- RAC1 (Rac family small GTPase 1)
- ITGB5 (integrin subunit beta 5)
- ENO1 (enolase 1)
- GPA33 (glycoprotein A33)
- CD44 (CD44 molecule (IN blood group))
- SPTBN1 (spectrin beta, non-erythrocytic 1)
- IWS1 (interacts with SUPT6H, CTD assembly factor 1)
- ITGA3 (integrin subunit alpha 3)
- CDCP1 (CUB domain containing protein 1)
- RAB14 (RAB14, member RAS oncogene family)
- CREB3 (cAMP responsive element binding protein 3)
- MSN (moesin)
- SDCBP (syndecan binding protein)
- FLNC (filamin C)
- CLTA (clathrin light chain A)
- PDCD10 (programmed cell death 10)
- EPB41L1 (erythrocyte membrane protein band 4.1 like 1)
- PIP (prolactin induced protein)
- CAPZB (capping actin protein of muscle Z-line subunit beta)
- PITPNB (phosphatidylinositol transfer protein beta)
- SNTA1 (syntrophin alpha 1)
- AP2A2 (adaptor related protein complex 2 subunit alpha 2)
- SLC25A11 (solute carrier family 25 member 11)
- FCHO2 (FCH and mu domain containing endocytic adaptor 2)
- HLA-A (major histocompatibility complex, class I, A)
- SLC2A1 (solute carrier family 2 member 1)
- TOMM70 (translocase of outer mitochondrial membrane 70)
- ILF3 (interleukin enhancer binding factor 3)
- AKT1 (AKT serine/threonine kinase 1)
- DSTN (destrin, actin depolymerizing factor)
- MYO1A (myosin IA)
- SYNGR2 (synaptogyrin 2)
- MYL6 (myosin light chain 6)
- WASHC4 (WASH complex subunit 4)
- ITGAV (integrin subunit alpha V)
- GOLGB1 (golgin B1)
- ADD1 (adducin 1)
- SRP14 (signal recognition particle 14)
- MOGS (mannosyl-oligosaccharide glucosidase)
- RAC2 (Rac family small GTPase 2)
- GET3 (guided entry of tail-anchored proteins factor 3, ATPase)
- TFRC (transferrin receptor)
- ATP1B3 (ATPase Na+/K+ transporting subunit beta 3)
- LAMP1 (lysosome associated membrane protein 1)
- IQGAP1 (IQ motif containing GTPase activating protein 1)
- CTNNA1 (catenin alpha 1)
- PLEC (plectin)
- PLCB3 (phospholipase C beta 3)
- RAB7A (RAB7A, member RAS oncogene family)
- DNM2 (dynamin 2)
- SPTAN1 (spectrin alpha, non-erythrocytic 1)
- CLTC (clathrin heavy chain)
- PTTG1IP (PTTG1 interacting protein)
- AP1B1 (adaptor related protein complex 1 subunit beta 1)
- MUC13 (mucin 13, cell surface associated)
- PTGES2 (prostaglandin E synthase 2)
- LPCAT2 (lysophosphatidylcholine acyltransferase 2)
- SLC7A1 (solute carrier family 7 member 1)
- RRAS (RAS related)
- CST4 (cystatin S)
- COBLL1 (cordon-bleu WH2 repeat protein like 1)
- EZR (ezrin)
- UBQLN2 (ubiquilin 2)
- RDX (radixin)
- FLNA (filamin A)
- MYL6B (myosin light chain 6B)
- ANXA2 (annexin A2)
- RSU1 (Ras suppressor protein 1)
- ATP1A1 (ATPase Na+/K+ transporting subunit alpha 1)
- ITGB4 (integrin subunit beta 4)
- CDC42 (cell division cycle 42)
- AP2B1 (adaptor related protein complex 2 subunit beta 1)
- MAPRE1 (microtubule associated protein RP/EB family member 1)
- RHOB (ras homolog family member B)
- ITGA6 (integrin subunit alpha 6)
- AGR2 (anterior gradient 2, protein disulphide isomerase family member)
- PRKDC (protein kinase, DNA-activated, catalytic subunit)
- RAB1A (RAB1A, member RAS oncogene family)
- ACTN4 (actinin alpha 4)
- CD63 (CD63 molecule)
- PHACTR4 (phosphatase and actin regulator 4)
- SLC2A14 (solute carrier family 2 member 14)
- KRAS (KRas proto-oncogene, GTPase)
- ELAVL1 (ELAV like RNA binding protein 1)
- CD9 (CD9 molecule)
- ARHGEF10L (Rho guanine nucleotide exchange factor 10 like)
- MYL12A (myosin light chain 12A)
- CAMK2G (calcium/calmodulin dependent protein kinase II gamma)
- RAB15 (RAB15, member RAS oncogene family)
- ITGA2 (integrin subunit alpha 2)
- DTYMK (deoxythymidylate kinase)

Link: http://www.ncbi.nlm.nih.gov/gene/6515
